# SLC40A1-related hemochromatosis

Organism: Homo sapiens
Source: Orphanet rare diseases and associated genes

A form of rare hemochromatosis (HC) characterized by increased transferrin saturation and hepatocellular iron deposition with distribution patterns and clinical features indistinguishable from patients with other types of HC.

Associated genes (1):
- SLC40A1 (solute carrier family 40 member 1): disease-causing germline mutation(s) (gain of function), PMID:11431687 PMID:34601591

Identifier: ORPHA:647834
Parent terms: is a Non-HFE-related hemochromatosis
